Set: regulation of Wnt signaling pathway involved in dorsal/ventral axis specification (GO:2000053)
Species: Danio rerio
Database: FishEnrichr library GO Biological Process 2018
Set type: genes annotated to a Gene Ontology biological process

Genes (9):
- net1 (neuroepithelial cell transforming 1)
- tcf7l1a (transcription factor 7 like 1a)
- rspo3 (R-spondin 3)
- sybu (syntabulin (syntaxin-interacting))
- caprin2 (caprin family member 2)
- lypd6 (LY6/PLAUR domain containing 6)
- wnt8a (wingless-type MMTV integration site family, member 8a)
- ccdc136b (coiled-coil domain containing 136b)
- tpbg1b (trophoblast glycoprotein 1b)
